# myosin binding (GO:0017022)

Organism: Danio rerio
Source: FishEnrichr library GO Molecular Function 2018
Set type: genes annotated to a Gene Ontology molecular function

Genes (9):
smyd1b, trak2, mlphb, mlpha, cald1b, si:ch211-106h4, si:dkey-28e7, stx1a, myripb
